Gene list: Alpha 1-antitrypsin deficiency
Species: Homo sapiens
Database: Enrichr library Rare Diseases GeneRIF Gene Lists
Set type: genes associated with a disease
Resource: https://www.ncbi.nlm.nih.gov/gene/about-generif

Genes (69):
ST14 SLC6A3 TNF GCKR ADRB2 DNAJB11 AHSG MMP9 MMP14 MMP3 ALDH2 SERPINE2 SERPINA2 SQSTM1 SERPINA6 SERPIND1 ELANE TGM2 CDIPT CRP SERPINA3 IL1B MBL2 CTLA4 HSF1
CD14 TERT EPHX1 TFEB PRTN3 AGER SERPINE1 SELENOS NOS1 FGA CXCL8 MMP1 MMP12 EFEMP2 SERPINA5 TACR1 HHIP TGFB1 IREB2 CCL2 MAN1B1 GSTP1 LTB4R NOS3 CHRNA5
SPINT1 SFTPB BECN1 SYVN1 CFAP91 AZU1 SERPINA1 HAMP HNF1A FBXO2 IL10 CFTR AMFR CASP1 HFE RGS16 MIR199A1 CHRNA3 SVIP
